abomasum
Homo sapiens, Harmonizome dataset TISSUES Curated Tissue Protein Expression Evidence Scores

The fourth compartment of the ruminant stomach that follows the omasum and has a true digestive function. (BRENDA Tissue and Enzyme Source Ontology, BTO_0000024)

Set type: tissue
Association: protein-tissue associations by integrating evidence from manual literature curation
Measurement: association by literature curation

Genes (51):
- AKAP9 (A-kinase anchoring protein 9)
- ARID1A (AT-rich interaction domain 1A)
- B3GNT3 (UDP-GlcNAc:betaGal beta-1,3-N-acetylglucosaminyltransferase 3)
- C11orf52 (chromosome 11 open reading frame 52)
- CALCOCO2 (calcium binding and coiled-coil domain 2)
- CAPZA1 (capping actin protein of muscle Z-line subunit alpha 1)
- CD320 (CD320 molecule)
- CDC23 (cell division cycle 23)
- CHGA (chromogranin A)
- CIAO1 (cytosolic iron-sulfur assembly component 1)
- CNTLN (centlein)
- COPA (coat protein complex I subunit alpha)
- CRISP3 (cysteine rich secretory protein 3)
- CTNNAL1 (catenin alpha like 1)
- CTSE (cathepsin E)
- DDX19A (DEAD-box helicase 19A)
- DENND3 (DENN domain containing 3)
- ELN (elastin)
- FA2H (fatty acid 2-hydroxylase)
- FOXA3 (forkhead box A3)
- GAST (gastrin)
- GOT2 (glutamic-oxaloacetic transaminase 2)
- GPHRA (golgi pH regulator A)
- GPHRB (golgi pH regulator B)
- GTF3C6 (general transcription factor IIIC subunit 6)
- HOXB7 (homeobox B7)
- LGALS9 (galectin 9)
- LRRCC1 (leucine rich repeat and coiled-coil centrosomal protein 1)
- MDM4 (MDM4 regulator of p53)
- NCBP3 (nuclear cap binding subunit 3)
- NLRP2 (NLR family pyrin domain containing 2)
- NXPE2 (neurexophilin and PC-esterase domain family member 2)
- OLFML3 (olfactomedin like 3)
- PARD3B (par-3 family cell polarity regulator beta)
- PGM2 (phosphoglucomutase 2)
- SEC11A (SEC11 homolog A, signal peptidase complex subunit)
- SLC9A8 (solute carrier family 9 member A8)
- SNX7 (sorting nexin 7)
- SUMF1 (sulfatase modifying factor 1)
- TCEAL3 (transcription elongation factor A like 3)
- THAP1 (THAP domain containing 1)
- TMEM106B (transmembrane protein 106B)
- TMEM35A (transmembrane protein 35A)
- TMEM39A (transmembrane protein 39A)
- TP53I3 (tumor protein p53 inducible protein 3)
- TPM2 (tropomyosin 2)
- UBLCP1 (ubiquitin like domain containing CTD phosphatase 1)
- USP38 (ubiquitin specific peptidase 38)
- VPS45 (vacuolar protein sorting 45 homolog)
- YIPF4 (Yip1 domain family member 4)
- ZNF385B (zinc finger protein 385B)
